# GAL3ST1

Organism: Homo sapiens
Source: Harmonizome dataset Pathway Commons Protein-Protein Interactions
Set type: interacting protein
Association: protein-protein associations from low-throughput or high-throughput protein-protein interaction data
Measurement: association by data aggregation

galactose-3-O-sulfotransferase 1. Sulfonation, an important step in the metabolism of many drugs, xenobiotics, hormones, and neurotransmitters, is catalyzed by sulfotransferases. The product of this gene is galactosylceramide sulfotransferase which catalyzes the conversion between 3'-phosphoadenylylsulfate + a galactosylceramide to adenosine 3',5'-bisphosphate + galactosylceramide sulfate. Activity of this sulfotransferase is enhanced in renal cell carcinoma. [provided by RefSeq, Jul 2008] (NCBI Entrez Gene Database, 9514)

Genes (2):
- APP (amyloid beta precursor protein)
- ARSA (arylsulfatase A)

Link: http://www.ncbi.nlm.nih.gov/gene/9514
